Organism: Macaca mulatta
Source: Gene Ontology annotations
Aspect: biological process
Evidence codes: IBA biological aspect of ancestor; IEA electronic annotation

Genes annotated directly (7):
- SFXN1 (sideroflexin 1): involved in, IEA
- SLC36A3 (solute carrier family 36 member 3): involved in, IBA
- SLC36A4 (solute carrier family 36 member 4): involved in, IBA; IEA
- SLC38A3 (solute carrier family 38 member 3): involved in, IEA
- SLC36A2 (solute carrier family 36 member 2): involved in, IBA
- SLC36A1 (solute carrier family 36 member 1): involved in, IBA
- SLC1A4 (solute carrier family 1 member 4): involved in, IEA

Further genes annotated to more specific terms (4):
- SLC38A4 (solute carrier family 38 member 4)
- SLC38A5 (solute carrier family 38 member 5)
- SLC3A2 (solute carrier family 3 member 2)
- SLC7A8 (solute carrier family 7 member 8)

GO term: L-alanine transport
The directed movement of L-alanine, the L-enantiomer of 2-aminopropanoic acid, into, out of or within a cell, or between cells, by means of some agent such as a transporter or pore.
Identifier: GO:0015808
Parent terms: is a L-amino acid transport; is a alanine transport
Child terms with annotated genes: L-alanine transmembrane transport (5)
